Organism: Homo sapiens
Source: Gene Ontology annotations
Aspect: cellular component
Evidence codes: IEA electronic annotation; IPI physical interaction

Genes annotated directly (2):
- ATR (ATR checkpoint kinase): part of, IPI PMID:11721054; IEA
- ATRIP (ATR interacting protein): part of, IPI PMID:11721054; IEA

GO term: ATR-ATRIP complex
A protein complex that contains the protein kinase ATR and ATR-interacting protein (ATRIP) and binds single-stranded DNA; ssDNA binding affinity is increased in the presence of replication protein A.
Identifier: GO:0070310
Parent terms: is a nuclear protein-containing complex
